Organism: Rattus norvegicus
Source: Alliance of Genome Resources disease annotations
Evidence codes: IEA electronic annotation

Associated genes (1):
- Tpm2 (tropomyosin 2): implicated via orthology, IEA based on TPM2 (Hsa)

Disease: congenital myopathy 23
A congenital myopathy that has material basis in heterozygous mutation in the TPM2 gene on chromosome 9p13.
Identifier: DOID:0110932
Synonyms: CAP myopathy, TPM2-related; CMYO23; NEM4; nemaline myopathy 4; nemaline myopathy 4, autosomal dominant; nemaline myopathy caused by mutation in the tropomyosin 2 gene
Parent terms: is a autosomal dominant disease; is a congenital myopathy
